Organism: Mus musculus
Source: Enrichr library MGI Mammalian Phenotype 2017
Set type: genes associated with a phenotype

Genes (19):
- Ank (progressive ankylosis)
- Chd7 (chromodomain helicase DNA binding protein 7)
- Dlx2 (distal-less homeobox 2)
- Ednra (endothelin receptor type A)
- Emx2 (empty spiracles homeobox 2)
- Eya1 (EYA transcriptional coactivator and phosphatase 1)
- Fgfr1 (fibroblast growth factor receptor 1)
- Fgfr3 (fibroblast growth factor receptor 3)
- Gdf6 (growth differentiation factor 6)
- Tbx1 (T-box 1)
- Nog (noggin)
- Otx2 (orthodenticle homeobox 2)
- Pou3f3 (POU domain, class 3, transcription factor 3)
- Prrx1 (paired related homeobox 1)
- Rara (retinoic acid receptor, alpha)
- Scube3 (signal peptide, CUB domain, EGF-like 3)
- Six1 (sine oculis-related homeobox 1)
- Tfap2a (transcription factor AP-2, alpha)
- Tnfrsf11b (tumor necrosis factor receptor superfamily, member 11b (osteoprotegerin))

Gene set: MP:0005106 abnormal incus morphology
